# anterior migratory muscle precursor stream

Organism: Danio rerio
Source: Alliance of Genome Resources curated wild-type expression
Aspect: zebrafish anatomy

Muscle precursor stream that originates from the ventral regions of somites 1-3 and migrates anterior of the pectoral fin bud. Migratory muscle precursor from this stream form the esophageal striated muscle and sternohyoid.

Genes expressed here (6):
- lbx1a (ladybird homeobox 1a): (Pharyngula:Prim-25, RNA in situ) PMID:31023879
- met (MET proto-oncogene, receptor tyrosine kinase): (Pharyngula:Prim-25, RNA in situ) PMID:31023879
- six4a (SIX homeobox 4a): (Hatching:Long-pec, RNA in situ) PMID:31023879
- six1a (SIX homeobox 1a): (Hatching:Long-pec, RNA in situ) PMID:31023879
- six4b (SIX homeobox 4b): (Hatching:Long-pec, RNA in situ) PMID:31023879
- six1b (SIX homeobox 1b): (Hatching:Long-pec, RNA in situ) PMID:31023879

Identifier: ZFA:0005923
Parent terms: is a migratory muscle precursor stream
